Signature: Brain_Beier07_32genes
Species: Homo sapiens
Database: GeneSigDB
Description: Table 1b. Selection of genes up-regulated in CD133-  CSC lines
Tissue: Brain
Study organism: Human
Platform: affy_U133Plus2
Source paper: PMID 17483311, Table1b1

Genes (30):
BASP1, BCL2L2, BMP2, CACNA1A, CCND1, CD74, DUSP3, EBP, EIF4E3, FZD6, HBEGF, HIF1AN, HLA-DMA, HLA-DMB, HLA-DPA1, HLA-DQA1, HLA-DQB1, HLA-DRB1, IGFBP3, INPP1, KLF7, RIOX2, RNF112, SOS2, TAF8,
TCEAL7, TIMP2, TLE3, YWHAB, ZNF717
